GO0050291 sphingosine n acyltransferase activity
Homo sapiens, miEAA, miRWalk GO mature

microRNAs (14):
hsa-miR-1-3p hsa-miR-101-3p hsa-miR-124-3p hsa-miR-133a-3p hsa-miR-20a-5p hsa-miR-221-3p hsa-miR-222-3p hsa-miR-484 hsa-miR-505-5p hsa-miR-625-5p hsa-miR-9-5p hsa-miR-92a-3p hsa-miR-93-5p hsa-miR-99a-5p
